Organism: Homo sapiens
Source: Harmonizome dataset PFOCR Pathway Figure Associations 2023
Set type: pathway

Genes (10):
- BAD (BCL2 associated agonist of cell death)
- CDC25A (cell division cycle 25A)
- CDK1 (cyclin dependent kinase 1)
- CDK2 (cyclin dependent kinase 2)
- CDK4 (cyclin dependent kinase 4)
- CDK6 (cyclin dependent kinase 6)
- CDK7 (cyclin dependent kinase 7)
- GHR (growth hormone receptor)
- MTOR (mechanistic target of rapamycin kinase)
- PDK1 (pyruvate dehydrogenase kinase 1)

Set: PMC2670969__F4
PBT-1 induced genes in different pathways according to the KEGG and BIOCARTA pathway databases (Pathway Figure Optical Character Recognition, )
Study: PMC2670969
Link: https://pfocr.wikipathways.org/figures/PMC2670969__F4.html
